Relations of Homo sapiens COX6A1 in curated interaction databases, through Pathway Commons

COX6A1 interacts with AQP3 (BioGRID) [PMID 33961781]; ATP6V1B2 (BioGRID) [PMID 31536960]; BCAP31 (BioGRID) [PMID 31536960]; C15orf48 (BioGRID) [PMID 27499296]; CHCHD10 (BioGRID) [PMID 27499296]; CHCHD2 (BioGRID) [PMID 27499296]; CISD3 (BioGRID) [PMID 27499296]; CLPP (IntAct/BioGRID) [PMID 26058080]; COQ8A (BioGRID) [PMID 27499296]; COQ9 (BioGRID) [PMID 27499296]; COX4I1 (BioGRID) [PMID 33961781]; COX4I2 (BioGRID) [PMID 33961781]; COX5B (BioGRID) [PMID 33961781]; COX6B1 (BioGRID) [PMID 27499296, 33961781]; COX6C (BioGRID) [PMID 31536960, 33961781]; COX7A2 (BioGRID) [PMID 33961781]; COX7A2L (BioGRID) [PMID 33961781]; COX7C (BioGRID) [PMID 31536960]; DHRS4 (BioGRID) [PMID 33961781]; DNAJC6 (BioGRID) [PMID 33961781]; E2F1 (BIND) [PMID 12808131]; ESR1 (IntAct/BioGRID) [PMID 31527615]; FFAR1 (BioGRID) [PMID 33961781]; FKBP9 (BioGRID) [PMID 31536960]; GRB2 (IntAct/BioGRID) [PMID 18230642, 18624398].
COX6A1 interacts with HTT (IntAct) [PMID 17500595, 32814053]; INS (BioGRID) [PMID 32457219]; KLF16 (IntAct/BioGRID) [PMID 35140242]; LXN (IntAct/BioGRID) [PMID 32296183]; MAPT (IntAct) [PMID 35063084]; MICB (BioGRID) [PMID 33961781]; MT-CO1 (BioGRID) [PMID 33961781]; MT-CO2 (BioGRID) [PMID 33961781]; MT-CO3 (BioGRID) [PMID 33961781]; NDUFA4 (BioGRID) [PMID 27499296]; NDUFA5 (BioGRID) [PMID 31536960]; NDUFA7 (BioGRID) [PMID 31536960]; NDUFAF8 (BioGRID) [PMID 27499296]; NDUFS3 (BioGRID) [PMID 27499296]; NDUFV2 (BioGRID) [PMID 31536960]; NME4 (BioGRID) [PMID 27499296]; NRP1 (BioGRID) [PMID 34709727]; OCIAD1 (BioGRID) [PMID 27499296]; PRC1 (BioGRID) [PMID 31586073]; RMND1 (BioGRID) [PMID 32877691]; RNF4 (BioGRID) [PMID 29180619]; SLC25A12 (BioGRID) [PMID 32877691]; SLC25A51 (BioGRID) [PMID 32877691]; SURF1 (BioGRID) [PMID 32877691]; TAF1 (BIND) [PMID 12808131].
COX6A1 interacts with TOP3B (BioGRID) [PMID 35748872]; TRIM25 (BioGRID) [PMID 29117863]; UQCRB (BioGRID) [PMID 33961781]; UQCRC1 (BioGRID) [PMID 33961781]; UQCRQ (BioGRID) [PMID 33961781].
COX6A1 is affected by copper cation (IntAct) [PMID 14681455, 30030361, 30030519]; heme (IntAct) [PMID 14681455, 30030361, 30030519].
COX6A1 is in a complex with COX4I1 (IntAct) [PMID 14681455, 30030361, 30030519]; COX5A (IntAct) [PMID 14681455, 30030361, 30030519]; COX5B (IntAct) [PMID 14681455, 30030361, 30030519]; COX6B1 (IntAct) [PMID 14681455, 30030361, 30030519]; COX6C (IntAct) [PMID 14681455, 30030361, 30030519]; COX7A2 (IntAct) [PMID 14681455, 30030361, 30030519]; COX7B (IntAct) [PMID 14681455, 30030361, 30030519]; COX7C (IntAct) [PMID 14681455, 30030361, 30030519]; COX8A (IntAct) [PMID 14681455, 30030361, 30030519]; MT-CO1 (IntAct) [PMID 14681455, 30030361, 30030519]; MT-CO2 (IntAct) [PMID 14681455, 30030361, 30030519]; MT-CO3 (IntAct) [PMID 14681455, 30030361, 30030519]; NDUFA4 (IntAct) [PMID 14681455, 30030361, 30030519].